PD083009
Homo sapiens, Probes & Drugs

Targets (6):
- CCNE1 (cyclin E1): biochemical pActivity 5.72
- CCNT1 (cyclin T1): biochemical pActivity 6.03
- CDC7 (cell division cycle 7): biochemical pActivity 8.74
- CDK2 (cyclin dependent kinase 2): biochemical pActivity 5.72
- CDK9 (cyclin dependent kinase 9): biochemical pActivity 6.03
- DBF4 (DBF4-CDC7 kinase regulatory subunit): biochemical pActivity 8.74
